# nevoid basal cell carcinoma syndrome 1

Organism: Danio rerio
Source: Alliance of Genome Resources disease annotations
Evidence codes: IEA electronic annotation

A nevoid basal cell carcinoma syndrome that has material basis in heterozygous mutation in the PTCH1 gene on chromosome 9q22.

Associated genes (1):
- ptch1 (patched 1): implicated via orthology, IEA based on PTCH1 (Hsa)

Identifier: DOID:0070365
Synonyms: basal cell nevus syndrome 1; BCNS1
Parent terms: is a autosomal dominant disease; is a nevoid basal cell carcinoma syndrome
